Compound: GW466413A
Species: Homo sapiens
Database: Probes & Drugs

Targets (5):
- PDXK (pyridoxal kinase): inhibitor; biochemical pActivity 5.72
- GRAMD1A (GRAM domain containing 1A): inhibitor; biochemical pActivity 5.83
- TESK1 (testis associated actin remodelling kinase 1): inhibitor; biochemical pActivity 5.75
- STK16 (serine/threonine kinase 16): inhibitor; biochemical pActivity 5.79
- TAOK1 (TAO kinase 1): inhibitor; biochemical pActivity 5.83
